Gene set: TG(22:5(4Z,7Z,10Z,13Z,16Z)/20:2n6/22:5(4Z,7Z,10Z,13Z,16Z))
Species: Homo sapiens
Database: Harmonizome dataset HMDB Metabolites of Enzymes
Link: http://www.hmdb.ca/metabolites/HMDB55045
Set type: metabolite
Association: protein-metabolite associations by manual literature curation
Measurement: association by literature curation

Genes (34):
- APOA1 (apolipoprotein A1)
- MTTP (microsomal triglyceride transfer protein)
- PNPLA4 (patatin like domain 4, phospholipase and triacylglycerol lipase)
- CPT2 (carnitine palmitoyltransferase 2)
- CPT1B (carnitine palmitoyltransferase 1B)
- APOB (apolipoprotein B)
- CD36 (CD36 molecule (CD36 blood group))
- APOA4 (apolipoprotein A4)
- CEL (carboxyl ester lipase)
- MGLL (monoglyceride lipase)
- PLB1 (phospholipase B1)
- SLC27A1 (solute carrier family 27 member 1)
- DGAT2 (diacylglycerol O-acyltransferase 2)
- CETP (cholesteryl ester transfer protein)
- DGAT1 (diacylglycerol O-acyltransferase 1)
- PNLIPRP2 (pancreatic lipase related protein 2 (gene/pseudogene))
- MOGAT3 (monoacylglycerol O-acyltransferase 3)
- LIPE (lipase E, hormone sensitive type)
- MOGAT1 (monoacylglycerol O-acyltransferase 1)
- PNLIP (pancreatic lipase)
- PNPLA3 (patatin like domain 3, 1-acylglycerol-3-phosphate O-acyltransferase)
- APOA5 (apolipoprotein A5)
- LPL (lipoprotein lipase)
- PNLIPRP1 (pancreatic lipase related protein 1)
- APOC3 (apolipoprotein C3)
- MOGAT2 (monoacylglycerol O-acyltransferase 2)
- LIPA (lipase A, lysosomal acid type)
- LIPG (lipase G, endothelial type)
- CPT1A (carnitine palmitoyltransferase 1A)
- CES1 (carboxylesterase 1)
- P4HB (prolyl 4-hydroxylase subunit beta)
- LIPC (lipase C, hepatic type)
- APOE (apolipoprotein E)
- LIPF (lipase F, gastric type)
